Organism: Homo sapiens
Source: miEAA, miRTarBase mature

microRNAs (48):
- hsa-miR-2467-3p
- hsa-miR-8075
- hsa-miR-132-3p
- hsa-miR-6086
- hsa-miR-4796-3p
- hsa-miR-4693-3p
- hsa-miR-6807-5p
- hsa-miR-4502
- hsa-miR-526b-3p
- hsa-miR-3691-3p
- hsa-miR-519d-3p
- hsa-miR-194-5p
- hsa-miR-548ah-5p
- hsa-miR-21-5p
- hsa-miR-6507-3p
- hsa-miR-143-5p
- hsa-miR-921
- hsa-miR-6499-3p
- hsa-miR-4641
- hsa-miR-130b-3p
- hsa-miR-519b-3p
- hsa-miR-20b-5p
- hsa-miR-519c-3p
- hsa-miR-885-5p
- hsa-miR-3612
- hsa-miR-1247-3p
- hsa-miR-138-2-3p
- hsa-miR-371b-3p
- hsa-miR-548az-5p
- hsa-miR-3609
- hsa-miR-106b-5p
- hsa-miR-3174
- hsa-miR-93-5p
- hsa-miR-877-3p
- hsa-miR-34a-5p
- hsa-miR-377-5p
- hsa-miR-650
- hsa-miR-1827
- hsa-miR-4280
- hsa-miR-519a-3p
- hsa-miR-106a-5p
- hsa-miR-4257
- hsa-miR-6516-5p
- hsa-miR-17-5p
- hsa-miR-548e-5p
- hsa-miR-548t-5p
- hsa-miR-20a-5p
- hsa-miR-455-3p

microRNA set: BNIP2
